LN340
Homo sapiens, Harmonizome dataset Achilles Cell Line Gene Essentiality Profiles

Human glioblastoma cell line. (BRENDA Tissue and Enzyme Source Ontology, BTO_0004458)

Set type: cell line
Association: gene-cell line associations by sensitivity of cell line to gene knockdown
Measurement: relative cell proliferation

Increased fitness (174):
MCM5, SPTBN4, PLEKHG1, MRPS16, ZNF781, WNT9B, RCOR3, H2AJ, CELA1, TBXT, SP1, WFDC5, PLA2G2A, SOAT2, HMGN2, DNAJB12, TAS2R1, NRL, GBA1, LYN, CYP2A6, SF3B1, CLEC4D, HSPD1, LTBP4,
DLAT, SLC12A3, ZCCHC13, VANGL1, CENPA, EIF6, C4BPB, HTR2C, NR1H3, KIR2DL1, RHBDL1, CIITA, PIR, ZIC5, ZNF479, EGLN1, UNC5C, KCTD10, ADCK1, SAE1, ACAD9, UBR5, SLC17A4, MRC2, ESPL1,
TM7SF2, WNT1, OSGEP, KLF13, HNF1B, ZNF497, RAD9A, PDCD1LG2, H2AC13, GJA5, HSPA14, TRIM26, XAB2, PTGR3, GLS, H2BC13, EHMT1, PSMD11, HUWE1, PIAS4, NR2E1, SFPQ, SP7, ZNF140, SPI1,
TUBB2A, ADSS2, TSG101, CCNT1, CEBPD, GTF2A1, ABCC11, RAB7A, ADA2, POLR2I, ECD, GPR75, ZNF805, IMPACT, ALYREF, SNAPC4, EIF4A3, MFSD11, PCSK1, ECH1, PCK1, RGS19, OR52B2, DHRS13, BUB1,
TNFRSF13C, RHEB, RRAGA, DHPS, PRPF3, DRAP1, DMRT3, SELE, CD46, PLAGL2, LTBR, GGT3P, SRSF8, FTH1P3, ATP6V0E2, ARPC4-TTLL3, ZNF322P1, RBBP4, H3C10, PRKACG, TBX4, TPTE, PLOD2, CIB4, HCCS,
REEP6, CHRFAM7A, ABCA6, SOX6, DDR2, RNF152, KIR2DL2, IARS2, EMP2, PSEN2, TAAR2, UCN, ACVR1, U2AF1, NIT1, DPYS, PIP4K2C, IMMP2L, NDN, PSMB6, THAP12, AMDHD1, MYLIP, H2AC4, SLC27A6,
ANPEP, RIT1, ZFYVE16, H1-2, RPRD1A, TLE5, JUP, PSMA7, VPS11, KRT23, KRT13, LTB4R, GPR143, NEK2, KISS1R, SLC2A9, UBE2J1, ZNF835, SNRPA1, UBAC2, BCCIP, RPL34, CARM1, OAT

Decreased fitness (149):
STRADA, AKT3, CCL19, EPM2A, DCLRE1C, RHOT2, TWF1, ST13, GPR27, SLC39A10, PRCP, SMPD1, INKA2, RAB1B, PGM5, TMEM14A, DFFA, SIX4, TEC, TESMIN, NKIRAS2, ALG1L1P, PEBP1, NGB, GLP2R,
ARID4A, MS4A4A, KIFC1, OR3A2, LBR, MTHFD1L, INPP4B, ARSL, ACTN4, ALAS1, SLC22A9, SUOX, ATP5MC3, PDCD4, TGFB1, B3GNT2, AMPD3, ST3GAL5, PRKACA, ZNF417, PTER, VAMP7, ZNF621, IL36A, NIN,
IGFBP5, GH2, CDS1, PRDM5, MAPT, CEACAM3, HDAC10, UBE2A, ADCY3, EPS8, KIR3DX1, TRIB3, PIK3R6, ZNF275, POU3F4, IL25, SERPINA2, CDX4, PTP4A2, ORM1, VN1R1, RNF39, NRIP1, LTB, PTBP3,
PCDHA8, KRT12, PGF, ANTXR1, OR2L3, B3GNT5, IDI1, EZR, TAS2R42, SLC2A3, IFNA6, OR3A3, LPAR1, PIGR, DDX4, TRIM58, PRKCSH, BAAT, KATNB1, MATN3, PDE6D, PTGR1, LALBA, TIMP3, HOXC10,
R3HDM2, GABRA3, ABO, LSR, IRF8, MMP28, HSD17B14, APBB1, HAS1, EMD, ST13P4, CYP51A1, KCNIP4, OR2T12, ARG1, PPP1R10, PPT2, LYPLAL1, NLRP12, ILK, RAPH1, CXCR1, GNAT1, HOXC11, GALR2,
AADAT, GFOD2, RNF20, P2RY6, VN1R5, MYO1A, AKR1C3, ONECUT1, FGG, SMPDL3A, TUSC3, EFCAB3, NSD3, SLC9A2, PAQR8, QKI, ITPKA, AOC3, CIB3, PPP2R2D, GPR141, EDA, SLC37A2, TRPS1
